Organism: Homo sapiens
Source: Enrichr library HMDB Metabolites
Set type: enzymes and proteins linked to a metabolite
Resource: http://www.hmdb.ca/downloads

Genes (51):
- AHCY (adenosylhomocysteinase)
- AHCYL1 (adenosylhomocysteinase like 1)
- AHCYL2 (adenosylhomocysteinase like 2)
- AS3MT (arsenite methyltransferase)
- ASH1L (ASH1 like histone lysine methyltransferase)
- ASMT (acetylserotonin O-methyltransferase)
- CARM1 (coactivator associated arginine methyltransferase 1)
- COMT (catechol-O-methyltransferase)
- COQ3 (coenzyme Q3, methyltransferase)
- DNMT1 (DNA methyltransferase 1)
- DNMT3A (DNA methyltransferase 3 alpha)
- DNMT3B (DNA methyltransferase 3 beta)
- DNMT3L (DNA methyltransferase 3 like)
- DOT1L (DOT1 like histone lysine methyltransferase)
- DPH5 (diphthamide biosynthesis 5)
- EHMT1 (euchromatic histone lysine methyltransferase 1)
- EHMT2 (euchromatic histone lysine methyltransferase 2)
- EZH1 (enhancer of zeste 1 polycomb repressive complex 2 subunit)
- EZH2 (enhancer of zeste 2 polycomb repressive complex 2 subunit)
- GAMT (guanidinoacetate N-methyltransferase)
- GNMT (glycine N-methyltransferase)
- HNMT (histamine N-methyltransferase)
- ICMT (isoprenylcysteine carboxyl methyltransferase)
- INMT (indolethylamine N-methyltransferase)
- KMT5B (lysine methyltransferase 5B)
- KMT5C (lysine methyltransferase 5C)
- METTL1 (methyltransferase 1, tRNA methylguanosine)
- METTL3 (methyltransferase 3, N6-adenosine-methyltransferase complex catalytic subunit)
- MTRR (5-methyltetrahydrofolate-homocysteine methyltransferase reductase)
- NNMT (nicotinamide N-methyltransferase)
- NSD1 (nuclear receptor binding SET domain protein 1)
- NSD2 (nuclear receptor binding SET domain protein 2)
- NSD3 (nuclear receptor binding SET domain protein 3)
- PEMT (phosphatidylethanolamine N-methyltransferase)
- PNMT (phenylethanolamine N-methyltransferase)
- PRMT5 (protein arginine methyltransferase 5)
- RNMT (RNA guanine-7 methyltransferase)
- SETD1A (SET domain containing 1A, histone lysine methyltransferase)
- SETD1B (SET domain containing 1B, histone lysine methyltransferase)
- SETD2 (SET domain containing 2, histone lysine methyltransferase)
- SETD7 (SET domain containing 7, histone lysine methyltransferase)
- SETDB1 (SET domain bifurcated histone lysine methyltransferase 1)
- SETDB2 (SET domain bifurcated histone lysine methyltransferase 2)
- SETMAR (SET and mariner transposase domain methyltransferase)
- SUV39H1 (SUV39H1 histone lysine methyltransferase)
- SUV39H2 (SUV39H2 histone lysine methyltransferase)
- TPMT (thiopurine S-methyltransferase)
- TRDMT1 (tRNA aspartic acid methyltransferase 1)
- TRMT1 (tRNA methyltransferase 1)
- TRMT61A (tRNA methyltransferase 61A)
- TRMU (tRNA mitochondrial 2-thiouridylase)

Gene list: S-Adenosylhomocysteine (HMDB00939)
